malignant ovarian germ cell neoplasm
Homo sapiens, Rat Genome Database disease ontology annotations

Identifier: DOID:2155
Synonyms: malignant germ cell tumor of ovary; malignant ovarian germ cell tumor
Parent terms: is a ovarian germ cell cancer
Child terms with annotated genes: immature teratoma of ovary (2)
Evidence codes: IAGP association of genotype and phenotype

Genes annotated directly (2):
- CBL (Cbl proto-oncogene): IAGP from ClinVar PMID:16199547
- FANCM (FA complementation group M): IAGP from ClinVar PMID:17289582

Further genes annotated to more specific terms (2):
PIK3CA, MAX
